Organism: Homo sapiens
Source: miEAA, NPInter mature

microRNAs (43):
- hsa-miR-193a-3p
- hsa-miR-125a-3p
- hsa-miR-519d-3p
- hsa-miR-142-3p
- hsa-miR-23b-3p
- hsa-miR-488-3p
- hsa-miR-526b-3p
- hsa-miR-181b-3p
- hsa-miR-329-3p
- hsa-miR-125b-1-3p
- hsa-miR-548m
- hsa-miR-2114-3p
- hsa-miR-4319
- hsa-miR-31-5p
- hsa-miR-200c-3p
- hsa-miR-632
- hsa-miR-4262
- hsa-miR-588
- hsa-miR-200a-5p
- hsa-miR-23a-3p
- hsa-miR-190a-5p
- hsa-miR-106b-3p
- hsa-miR-141-3p
- hsa-miR-539-5p
- hsa-miR-130a-3p
- hsa-miR-362-5p
- hsa-miR-429
- hsa-miR-6504-3p
- hsa-miR-4288
- hsa-miR-193b-3p
- hsa-miR-4324
- hsa-miR-330-3p
- hsa-miR-106a-3p
- hsa-miR-760
- hsa-miR-573
- hsa-miR-186-3p
- hsa-miR-23c
- hsa-miR-3064-3p
- hsa-miR-93-3p
- hsa-miR-140-3p
- hsa-miR-20b-3p
- hsa-miR-200b-3p
- hsa-miR-26b-3p

microRNA set: PPP2R5C
